Organism: Homo sapiens
Source: Harmonizome dataset GO Biological Process Annotations 2015
Set type: biological process

Genes (365):
ATIC, ADI1, KMO, PYCR2, DSEL, HOGA1, FADS6, PTGES3, ACSL3, VCAN, EIF2B1, AKR1D1, FADS2, SPTLC1, PSPH, NANP, LTA4H, FDXR, COQ9, ACSM1, AGXT, CYP4F2, PRKAA1, GGTLC1, EDN1,
PTGES2, UBIAD1, FASN, ALOX5, CYB5R1, SGMS2, COQ7, PADI4, AGXT2, CYP46A1, HSD17B12, CYP3A4, ALDH4A1, FDPS, HMGCL, IMPA1, BCAN, BGN, PTGS2, SHMT1, OTC, GGT1, MTAP, SAMD8, THNSL1,
DHCR7, PADI1, CYP7B1, DECR2, CARNS1, RGN, TECR, NSDHL, CAD, PLP1, ALOX12, ISYNA1, GCH1, DCN, HSD17B7, CSPG5, SGMS1, HACD4, RDH10, ACSM3, BDH1, CDS1, PRPS1, MTHFR, DSE,
ELOVL6, HSD17B3, COQ2, MMAA, LCAT, SLC27A2, IDI2, PRKAG1, ALOX15B, APIP, ACSF3, AKR1C4, INSIG2, PRKAA2, PYCR1, MRI1, FDFT1, LHB, ALDH1A2, BBOX1, BCAT2, ALDH1A3, CHPT1, PCYT1B, MTHFD1L,
PTGS1, MCAT, BHMT, FADS1, GGT6, RNPEPL1, AGMO, COQ5, SCD, XBP1, IP6K3, PHOSPHO1, GGT5, CACNA1H, HMGCS2, HMGCR, CTH, ALOX12B, PCK1, HACD3, LPCAT2, EIF2B2, TM7SF2, ASNSD1, GGT7,
HSD17B1, SLC44A5, CYP39A1, GLS, MTHFD2L, HMGCLL1, ACHE, GPT, RFK, NDUFAB1, AHCY, MIF, IPMK, ELOVL5, RNPEP, SPTLC2, APOA2, ADM, LGSN, OLAH, APOA5, FSHB, HMGCS1, PDSS2, SLC27A5,
PNPO, PADI3, CEPT1, GLUD2, GOT1, CSPG4, CYP27A1, LEP, PTGIS, MGLL, EDN2, PECR, FADS3, AOPEP, MGST2, MSMO1, CHST12, MLYCD, LSS, PHGDH, PNP, ACAA2, CHKB, CHST14, GLUL,
PLA2G5, NCAN, PEX2, HSD17B4, PTGES, PAH, SC5D, OXSM, BAAT, ACADM, SCP2, GPT2, HSD3B7, IDO1, PRG3, GAD1, CYP11B1, UGP2, CH25H, QKI, CDO1, GPI, CPS1, MTRR, MECR,
GOT2, PLCG2, INSIG1, UST, STARD3, ASL, CYP27B1, PADI6, CYP11A1, SLC44A2, FPGS, BRCA1, TMLHE, COQ8A, PLOD1, COQ6, MPO, ABCB11, NPC1L1, PDSS1, PRKAG2, CNBP, LIPC, KYAT1, APOA1,
DHFR2, GAMT, CYP51A1, PTGDS, PLA2G4A, LPIN1, SCD5, ALDH9A1, PARK7, PLA2G1B, ELOVL2, FGF2, ALDH18A1, PNPLA8, ELOVL4, LBR, OAT, UGDH, LIPT2, CHAT, CYP8B1, SLC1A3, ACER2, CYP4F12, IMPA2,
IDI1, PKLR, PYCR3, CD74, EIF2B4, PTAFR, FCER1A, BCAT1, ACER3, GLS2, PRKAB2, GGPS1, ACACB, MMAB, KDM3A, BHMT2, THNSL2, DHRS9, HACD1, HTT, BCO1, FABP5, MTHFD2, ERG28, CHKA,
CYP7A1, CYP1A1, LDHC, LIAS, CBR4, MVK, ALOX5AP, PADI2, FA2H, NOXRED1, ELOVL1, SHMT2, SQLE, CFTR, ENOPH1, UROS, CYB5R2, PCYT1A, STAR, CYP2R1, ALDH8A1, GGTLC2, EBP, DPYD, ACSS2,
AKR1A1, LPIN2, FAXDC2, CYB5R3, ACAT1, ASS1, ELOVL3, DHCR24, DHFR, SLC44A3, MTHFD1, ASNS, PRXL2B, MTR, BPNT2, ACSS1, LTC4S, G6PD, PLTP, AKR1C3, SLC44A4, PER2, SDS, GATM, PRKAB1,
AMACR, ACACA, SRR, DEGS1, LPIN3, KYNU, SYK, UPB1, PSAT1, ACOT7, SLC35D1, SLC44A1, COQ4, ALOXE3, SEPHS2, CYP11B2, COQ3, MVD, GBA1, ALOX15, HAAO, NAGS, ACOX2, DPAGT1, MMACHC,
MYO5A, PEMT, GPAT4, HSD17B8, PLA2G4F, SLC27A1, ELOVL7, PRKAG3, HACD2, PMVK, GLUD1, GART, ACER1, ACOT8, LPL

Set: small molecule biosynthetic process
The chemical reactions and pathways resulting in the formation of small molecules, any low molecular weight, monomeric, non-encoded molecule. (Gene Ontology, GO_0044283)
Link: http://amigo.geneontology.org/amigo/term/GO:0044283
